# adult doublesex pC1 (female) neuron

Organism: Drosophila melanogaster
Source: Alliance of Genome Resources curated wild-type expression

Doublesex-expressing neuron of the female that is part of a cluster in the posterior medial region of the protocerebrum. There are 5 of these cells per hemisphere and they are derived from the DM4 neuroblast (Ren et al., 2016). They are generally more active in virgin females than mated females (Wang et al., 2020). Subclasses can be distinguished by their characteristic branching patterns (Wang et al., 2020). They are cholinergic (Wang et al., 2020).

Genes expressed here (1):
- dsx (doublesex): (adult stage, in situ reporter) PMID:32103180; (adult stage, in situ reporter) PMID:24991959; 2 more

Identifier: FBbt:00047349
Synonyms: doublesex-expressing posterior Cell-1 (female); dsx-expressing posterior Cell-1 (female); dsx-pC1 (female)
Parent terms: is a adult DM4 lineage neuron; is a adult doublesex pC1 neuron; is a adult cholinergic neuron; part of female organism
